Cannabis dependence
Homo sapiens, Enrichr library Jensen DISEASES

Set type: genes associated with a disease
Resource: http://diseases.jensenlab.org/

Genes (16):
CNR1 MGLL NAPEPLD SLC35G1 DAGLB DDN ADGRL4 FAAH HCRTR1 PENK GABRA2 DAGLA HCRTR2 CSMD1 RP11-206M11 ANKFN1
